Compound: MZP-55
Species: Homo sapiens
Database: Probes & Drugs

Targets (6):
- BRD2 (bromodomain containing 2): biochemical pActivity 6.48
- BRD3 (bromodomain containing 3): cellular pActivity 7.7
- BRD4 (bromodomain containing 4): biochemical pActivity 8.1; cellular pActivity 7.49
- ELOB (elongin B): biochemical pActivity 6.48
- ELOC (elongin C): biochemical pActivity 6.48
- VHL (von Hippel-Lindau tumor suppressor): biochemical pActivity 6.48
